RPSA (Homo sapiens): relations recorded in curated interaction databases (part 1 of 2)

RPSA interacts with AAGAB (IntAct) [PMID 28877994]; AAK1 (IntAct) [PMID 28877994]; AAR2 (BioGRID) [PMID 28515276]; AARS1 (HPRD) [PMID 16263121]; AASDHPPT (IntAct) [PMID 28877994]; AATF (BioGRID) [PMID 33961781]; ABCD1 (BioGRID) [PMID 21988832]; ABLIM1 (IntAct) [PMID 28877994]; ACAA1 (IntAct) [PMID 28877994]; ACADVL (BioGRID) [PMID 21988832]; ACAT1 (IntAct) [PMID 28877994]; ACD (IntAct/BioGRID) [PMID 21044950]; ACE2 (BioGRID) [PMID 36057605, 36584595]; ACLY (IntAct) [PMID 28877994]; ACTB (IntAct/HPRD) [PMID 15047060, 16212417]; ACTC1 (IntAct/BioGRID) [PMID 28877994, 30890647]; ACTG1 (IntAct/HPRD) [PMID 16263121, 28877994]; ACTL8 (IntAct) [PMID 28877994]; ACTN1 (IntAct/HPRD) [PMID 16263121, 28877994]; ACTN4 (IntAct/HPRD) [PMID 16212417, 28877994]; ACTR1A (IntAct) [PMID 28877994]; ACTR2 (IntAct) [PMID 28877994]; ACTR3 (IntAct) [PMID 28877994]; ADA (IntAct) [PMID 28877994]; ADD1 (IntAct) [PMID 28877994].
RPSA interacts with ADD3 (IntAct) [PMID 28877994]; ADRM1 (IntAct) [PMID 28877994]; AGO2 (IntAct) [PMID 28877994]; AHCY (IntAct) [PMID 28877994]; AHNAK (IntAct) [PMID 28877994]; AHSA1 (IntAct) [PMID 28877994]; AIMP1 (IntAct) [PMID 28877994]; AIMP2 (IntAct/BioGRID) [PMID 28877994, 31792442, 35546148]; ALB (HPRD) [PMID 16212417]; ALDOA (IntAct/HPRD) [PMID 16263121, 28877994]; ALPG (IntAct) [PMID 28877994]; ALPI (IntAct) [PMID 28877994]; ANKH (BioGRID) [PMID 21988832]; ANLN (BioGRID) [PMID 31586073]; ANXA1 (IntAct) [PMID 15047060]; ANXA2 (IntAct) [PMID 15047060, 28877994]; ANXA6 (IntAct) [PMID 15047060]; ANXA7 (IntAct) [PMID 28877994]; AP1B1 (IntAct) [PMID 28877994]; AP1G1 (IntAct) [PMID 28877994]; AP1M1 (IntAct) [PMID 28877994]; AP1M2 (IntAct) [PMID 28877994]; AP2A1 (IntAct) [PMID 28877994]; AP2A2 (IntAct) [PMID 28877994]; AP2B1 (IntAct) [PMID 28877994].
RPSA interacts with AP2M1 (IntAct) [PMID 28877994]; APC2 (HPRD) [PMID 16212417]; APEX1 (BioGRID) [PMID 19188445]; APOBEC3F (IntAct) [PMID 28877994]; APOE (IntAct) [PMID 28877994]; ARFGAP1 (IntAct) [PMID 28877994]; ARIH2 (BioGRID) [PMID 31253590]; ARPC1A (IntAct) [PMID 28877994]; ARPC1B (IntAct) [PMID 28877994]; ARPC2 (IntAct) [PMID 28877994]; ASH2L (IntAct) [PMID 28877994]; ATG13 (BioGRID) [PMID 35271311]; ATG16L1 (BioGRID) [PMID 30196744]; ATP1A1 (IntAct) [PMID 28877994]; ATP1B3 (IntAct) [PMID 28877994]; ATP5F1A (IntAct) [PMID 15047060]; ATP6AP1 (IntAct) [PMID 28877994]; ATP6V0A1 (IntAct) [PMID 28877994]; ATP6V0D1 (IntAct) [PMID 28877994]; ATP6V1A (IntAct) [PMID 28877994]; ATP6V1C1 (IntAct) [PMID 28877994]; ATXN2L (IntAct) [PMID 28877994]; ATXN3 (BioGRID) [PMID 30455355]; AURKA (IntAct) [PMID 28877994]; BAG3 (BioGRID) [PMID 23824909].
RPSA interacts with BAG5 (IntAct) [PMID 28877994]; BAP1 (BioGRID) [PMID 35446349]; BASP1 (IntAct) [PMID 28877994]; BGLT3 (BioGRID) [PMID 32347575]; BIN1 (IntAct) [PMID 28877994]; BIRC3 (BioGRID) [PMID 30948266]; BMI1 (IntAct) [PMID 34316702]; BMP2K (IntAct) [PMID 28877994]; BMS1 (IntAct/BioGRID) [PMID 26186194, 28514442, 33961781]; BOD1L1 (IntAct) [PMID 28877994]; BRCA1 (BioGRID) [PMID 22814251, 26831064]; BRD4 (BioGRID) [PMID 31239290]; BST2 (IntAct) [PMID 28877994]; BTF3 (BioGRID) [PMID 33644029]; BUB3 (IntAct) [PMID 28877994]; BYSL (BioGRID) [PMID 35271311]; BZW1 (IntAct) [PMID 28877994]; C10orf88 (IntAct) [PMID 28877994]; C1QBP (IntAct) [PMID 28877994]; C1orf198 (IntAct) [PMID 28877994]; C1orf35 (IntAct/BioGRID) [PMID 24981860, 28877994]; CADM1 (IntAct) [PMID 28877994]; CALCOCO1 (IntAct) [PMID 28877994]; CALCOCO2 (IntAct/BioGRID) [PMID 28877994, 33545068]; CALD1 (IntAct) [PMID 28877994].
RPSA interacts with CALM1 (BioGRID) [PMID 21988832]; CALM2 (IntAct/BioGRID) [PMID 21988832]; CALM3 (BioGRID) [PMID 21988832]; CALR (IntAct) [PMID 28877994]; CAND1 (BioGRID) [PMID 21145461]; CAPRIN1 (IntAct/BioGRID) [PMID 28877994, 35271311]; CAPZA1 (IntAct/HPRD) [PMID 16212417, 28877994]; CAPZA2 (IntAct/HPRD) [PMID 16212417, 28877994]; CAPZB (BioGRID) [PMID 35271311]; CASK (IntAct) [PMID 28877994]; CBX5 (BioGRID/HPRD) [PMID 14730304]; CCAR2 (IntAct) [PMID 28877994]; CCDC13 (IntAct/BioGRID) [PMID 32296183]; CCDC137 (BioGRID) [PMID 33961781]; CCDC68 (BioGRID) [PMID 22939629]; CCND2 (BioGRID) [PMID 27371349]; CCNF (BioGRID) [PMID 33729478, 36114006]; CCNT1 (IntAct/BioGRID) [PMID 24981860]; CCNY (IntAct) [PMID 28877994]; CCT3 (IntAct) [PMID 28877994]; CCT4 (BioGRID) [PMID 22939629]; CCT5 (IntAct) [PMID 28877994]; CCT6A (IntAct/BioGRID) [PMID 22939629, 28877994]; CCT8 (IntAct) [PMID 28877994]; CD2AP (IntAct) [PMID 28877994].
RPSA interacts with CD4 (IntAct/BioGRID) [PMID 15047060]; CD55 (IntAct) [PMID 28877994]; CDC73 (BioGRID) [PMID 27462432]; CDCA3 (IntAct) [PMID 28877994]; CDH1 (IntAct) [PMID 28877994]; CDK7 (BioGRID) [PMID 36042349]; CDK9 (BioGRID) [PMID 24981860]; CDR2 (IntAct/BioGRID) [PMID 26186194, 28514442, 33961781]; CDR2L (IntAct/BioGRID) [PMID 26186194, 28514442, 33961781]; CEBPA (IntAct) [PMID 28877994]; CFL1 (IntAct) [PMID 28877994]; CFTR (IntAct) [PMID 29924966, 36012204]; CGN (IntAct) [PMID 28877994]; CHD3 (BioGRID) [PMID 28977666]; CHD4 (BioGRID) [PMID 28977666]; CHERP (BioGRID) [PMID 26186194, 33961781]; CHMP4B (IntAct/BioGRID) [PMID 28877994, 31586073]; CHORDC1 (IntAct) [PMID 28877994]; CIAO1 (IntAct) [PMID 28877994]; CIAPIN1 (IntAct) [PMID 28877994]; CIC (BioGRID) [PMID 29844126]; CIT (BioGRID) [PMID 31586073]; CKAP4 (IntAct) [PMID 28877994]; CKB (IntAct) [PMID 28877994]; CLDND1 (IntAct) [PMID 28877994].
RPSA interacts with CLEC4G (IntAct/BioGRID) [PMID 18230642, 18624398]; CLINT1 (IntAct) [PMID 28877994]; CLNS1A (IntAct) [PMID 28877994]; CLTA (IntAct/BioGRID) [PMID 28877994, 35271311]; CLTB (IntAct) [PMID 28877994]; CLTC (IntAct/BioGRID) [PMID 22939629, 28877994]; CLU (IntAct) [PMID 28877994]; CMAS (IntAct) [PMID 28877994]; CNN2 (IntAct) [PMID 28877994]; CNN3 (IntAct) [PMID 28877994]; CNP (IntAct) [PMID 28877994]; CNTN4 (IntAct) [PMID 28877994]; COBL (IntAct) [PMID 28877994]; COBLL1 (IntAct) [PMID 28877994]; COL1A1 (IntAct) [PMID 26848503]; COLEC10 (HPRD) [PMID 16236267]; COPG1 (IntAct) [PMID 28877994]; COPS3 (IntAct) [PMID 28877994]; COPS4 (IntAct) [PMID 28877994]; COPS5 (BioGRID) [PMID 21145461]; CORO1B (IntAct) [PMID 28877994]; CORO1C (IntAct) [PMID 28877994]; CPNE1 (IntAct) [PMID 28877994]; CPSF3 (IntAct) [PMID 28877994]; CPSF7 (BioGRID) [PMID 24981860].
RPSA interacts with CRACD (IntAct) [PMID 28877994]; CRBN (BioGRID) [PMID 26990986]; CRKL (IntAct) [PMID 28877994]; CRY1 (IntAct) [PMID 23133559]; CRYAA (IntAct) [PMID 32814053]; CSF2RA (HPRD) [PMID 14614142]; CSNK1A1 (IntAct) [PMID 28877994]; CSNK1D (IntAct/BioGRID) [PMID 24981860, 28877994]; CSNK1G3 (IntAct) [PMID 28877994]; CSNK2A1 (IntAct/BioGRID) [PMID 28877994, 35271311]; CSNK2A2 (BioGRID) [PMID 35271311]; CTCF (BioGRID) [PMID 33961781, 35271311]; CTNNA1 (IntAct) [PMID 28877994]; CTNNB1 (IntAct/BioGRID/HPRD) [PMID 15492215, 16212417, 27684187, 28877994]; CTNND1 (IntAct) [PMID 28877994]; CTTN (IntAct/BioGRID) [PMID 24981860, 28877994]; CUL1 (BioGRID) [PMID 21145461]; CUL3 (BioGRID) [PMID 35563538]; CUL7 (BioGRID) [PMID 24711643]; CXADR (IntAct) [PMID 28877994]; CXXC1 (IntAct) [PMID 28877994]; CYLD (BioGRID) [PMID 27591049]; DAB2 (IntAct) [PMID 28877994]; DBN1 (IntAct) [PMID 28877994]; DCAF7 (IntAct) [PMID 28877994].
RPSA interacts with DCP1A (IntAct) [PMID 28877994]; DCP1B (IntAct) [PMID 28877994]; DCTN6 (IntAct/BioGRID) [PMID 21988832]; DCUN1D3 (IntAct) [PMID 28877994]; DDRGK1 (BioGRID) [PMID 32807901]; DDX1 (IntAct) [PMID 28877994]; DDX10 (BioGRID) [PMID 33961781]; DDX17 (IntAct) [PMID 28877994]; DDX20 (IntAct) [PMID 28877994]; DDX21 (IntAct) [PMID 28877994]; DDX24 (BioGRID) [PMID 35864588]; DDX27 (BioGRID) [PMID 33961781]; DDX31 (BioGRID) [PMID 33961781]; DDX3X (IntAct/BioGRID) [PMID 15047060, 28877994, 35831314]; DDX41 (IntAct) [PMID 28877994]; DDX42 (IntAct/BioGRID) [PMID 24981860, 28877994]; DDX5 (IntAct) [PMID 15047060, 28877994]; DDX6 (IntAct/BioGRID) [PMID 28877994, 35271311]; DENND1A (IntAct) [PMID 28877994]; DHCR7 (IntAct) [PMID 28877994]; DHPS (IntAct) [PMID 28877994]; DHRS2 (IntAct) [PMID 15047060]; DHX15 (IntAct) [PMID 28877994]; DHX30 (BioGRID) [PMID 33961781]; DHX36 (BioGRID) [PMID 33961781].
RPSA interacts with DHX57 (IntAct/BioGRID) [PMID 26186194, 28514442, 33961781]; DHX9 (BioGRID) [PMID 22939629]; DICER1 (IntAct) [PMID 28877994]; DIS3L2 (BioGRID) [PMID 35831314]; DISC1 (IntAct) [PMID 31413325]; DKC1 (IntAct/BioGRID) [PMID 22939629, 28514442, 33961781]; DLG1 (IntAct) [PMID 28877994]; DLST (IntAct) [PMID 28877994]; DNAJA1 (IntAct) [PMID 28877994]; DNAJA2 (IntAct) [PMID 28877994]; DNAJA3 (IntAct) [PMID 28877994]; DNAJB1 (IntAct) [PMID 28877994]; DNAJB11 (IntAct) [PMID 28877994]; DNAJB12 (IntAct) [PMID 28877994]; DNAJB2 (IntAct) [PMID 28877994]; DNAJC2 (BioGRID) [PMID 35271311]; DNMBP (IntAct) [PMID 28877994]; DPP4 (IntAct) [PMID 28877994]; DRG1 (IntAct/BioGRID) [PMID 28877994, 35271311]; DSG2 (IntAct) [PMID 28877994]; DSP (IntAct) [PMID 28877994]; DUX4 (BioGRID) [PMID 26816005]; DYNC1LI2 (BioGRID) [PMID 22863883]; DYNLL1 (BioGRID) [PMID 22863883]; ECE1 (BioGRID) [PMID 22939629].
RPSA interacts with ECT2 (BioGRID) [PMID 31586073]; EDC3 (IntAct) [PMID 28877994]; EDC4 (IntAct) [PMID 28877994]; EEF1A1 (IntAct/BioGRID) [PMID 22939629, 26344197, 28877994]; EEF1A2 (BioGRID) [PMID 26344197]; EEF1B2 (IntAct) [PMID 15047060]; EEF1D (IntAct) [PMID 28877994]; EEF1G (IntAct) [PMID 28877994]; EEF2 (IntAct/HPRD) [PMID 16263121, 28877994]; EFTUD2 (BioGRID) [PMID 28515276]; EGFR (IntAct/BioGRID) [PMID 34591612]; EHD1 (IntAct) [PMID 28877994]; EIF2S1 (IntAct) [PMID 28877994]; EIF3A (IntAct) [PMID 28877994]; EIF3B (IntAct/BioGRID) [PMID 15047060, 28877994, 35271311]; EIF3C (IntAct) [PMID 15047060]; EIF3D (IntAct) [PMID 15047060, 28877994]; EIF3E (IntAct/BioGRID) [PMID 15047060, 26496610, 34133714]; EIF3G (IntAct) [PMID 28877994]; EIF3H (IntAct/HPRD) [PMID 16263121, 28877994]; EIF3I (IntAct) [PMID 15047060, 28877994]; EIF3J (IntAct) [PMID 28877994]; EIF3K (IntAct) [PMID 15047060]; EIF3M (IntAct/HPRD) [PMID 15047060, 16263121, 28877994]; EIF4A1 (IntAct/BioGRID) [PMID 22939629, 28877994].
RPSA interacts with EIF4A2 (IntAct/BioGRID) [PMID 15047060, 26344197]; EIF4A3 (IntAct) [PMID 28877994]; EIF4B (IntAct) [PMID 28877994]; EIF4ENIF1 (IntAct) [PMID 28877994]; EIF5 (BioGRID) [PMID 35271311]; EIF5A (BioGRID) [PMID 24981860]; ELAVL1 (IntAct) [PMID 28877994]; EMC9 (BioGRID) [PMID 35271311]; EMD (IntAct) [PMID 28877994]; EML4 (IntAct) [PMID 28877994]; EMP2 (IntAct) [PMID 28877994]; ENO1 (IntAct) [PMID 15047060]; ENY2 (BioGRID) [PMID 35271311]; EPB41L1 (IntAct) [PMID 28877994]; EPB41L2 (IntAct) [PMID 28877994]; EPB41L5 (IntAct/BioGRID) [PMID 28877994, 33961781]; EPC1 (IntAct) [PMID 27153538]; EPCAM (IntAct) [PMID 28877994]; EPN1 (IntAct) [PMID 28877994]; EPN3 (IntAct) [PMID 28877994]; EPRS1 (IntAct) [PMID 28877994]; EPS15 (IntAct) [PMID 28877994]; EPS15L1 (IntAct) [PMID 28877994]; EPS8L2 (IntAct) [PMID 28877994]; EPSTI1 (IntAct) [PMID 28877994].
RPSA interacts with ERAL1 (IntAct) [PMID 28877994]; ERCC8 (BioGRID) [PMID 34581821]; ERLIN1 (IntAct) [PMID 28877994]; ERLIN2 (IntAct) [PMID 28877994]; ERP44 (IntAct) [PMID 28877994]; ESR1 (IntAct/BioGRID) [PMID 21182205, 31527615]; ESR2 (BioGRID) [PMID 29509190]; EWSR1 (BioGRID) [PMID 24999758]; EXOSC7 (IntAct) [PMID 28877994]; EXOSC8 (IntAct) [PMID 28877994]; EZH2 (BioGRID) [PMID 36517590]; EZR (IntAct) [PMID 28877994]; FAF1 (BioGRID) [PMID 28443643]; FAM111B (BioGRID) [PMID 33961781]; FAM221A (IntAct) [PMID 28877994]; FANCD2 (BioGRID) [PMID 31180492]; FARP1 (IntAct) [PMID 28877994]; FARSB (IntAct) [PMID 15047060]; FASN (IntAct/HPRD) [PMID 16263121, 28877994]; FAU (IntAct/BioGRID) [PMID 22863883, 25901680, 29143818]; FBXO22 (IntAct) [PMID 28877994]; FBXO7 (BioGRID) [PMID 27503909]; FBXW11 (BioGRID) [PMID 25900982]; FCHO2 (IntAct) [PMID 28877994]; FDFT1 (IntAct) [PMID 28877994].
RPSA interacts with FGD5 (BioGRID) [PMID 33762435]; FH (IntAct) [PMID 28877994]; FLII (IntAct) [PMID 28877994]; FLNA (IntAct/HPRD) [PMID 16263121, 28877994]; FLOT1 (IntAct) [PMID 28877994]; FLOT2 (IntAct) [PMID 28877994]; FMNL2 (IntAct) [PMID 28877994]; FMR1 (IntAct) [PMID 28877994]; FN1 (BioGRID) [PMID 19738201]; FN3K (IntAct) [PMID 28877994]; FNDC3A (BioGRID) [PMID 32963011]; FOLR1 (IntAct/BioGRID) [PMID 28877994, 34185411]; FTSJ3 (BioGRID) [PMID 33961781]; FUS (IntAct) [PMID 28877994]; FXR1 (IntAct) [PMID 28877994]; FZR1 (BioGRID) [PMID 33306668]; G3BP1 (IntAct/BioGRID) [PMID 28877994, 35271311]; G3BP2 (IntAct/BioGRID) [PMID 28877994, 35271311]; GAB2 (IntAct) [PMID 32814053]; GAK (IntAct) [PMID 28877994]; GAN (BioGRID) [PMID 26460568]; GANAB (IntAct) [PMID 28877994]; GAPDH (IntAct/HPRD) [PMID 15047060, 16263121, 28877994]; GAR1 (BioGRID) [PMID 33961781]; GDI2 (IntAct) [PMID 28877994].
RPSA interacts with GEMIN2 (IntAct) [PMID 28877994]; GEMIN4 (IntAct) [PMID 28877994]; GEMIN5 (IntAct) [PMID 28877994]; GEMIN8 (IntAct) [PMID 28877994]; GGH (IntAct) [PMID 28877994]; GIPC1 (IntAct) [PMID 28877994]; GJA1 (IntAct) [PMID 28877994]; GLDC (IntAct) [PMID 28877994]; GLG1 (IntAct) [PMID 28877994]; GLRX3 (IntAct) [PMID 28877994]; GLUD1 (BioGRID) [PMID 24981860]; GLYR1 (BioGRID) [PMID 33961781]; GNA11 (IntAct) [PMID 28877994]; GNA13 (IntAct) [PMID 28877994]; GNAI2 (IntAct/HPRD) [PMID 15047060, 16263121, 28877994]; GNAI3 (IntAct) [PMID 28877994]; GNAQ (IntAct) [PMID 28877994]; GNAS (IntAct) [PMID 28877994]; GNB1 (IntAct) [PMID 28877994]; GNB2 (IntAct) [PMID 28877994]; GNMT (BioGRID) [PMID 21988832]; GNPDA1 (IntAct) [PMID 28877994]; GPC1 (IntAct/BioGRID) [PMID 27576135, 28877994]; GPC3 (IntAct) [PMID 28877994]; GPRC5A (IntAct) [PMID 28877994].
RPSA interacts with GPRC5C (IntAct) [PMID 28877994]; GRAMD4 (BioGRID) [PMID 34841685]; GRB2 (IntAct) [PMID 31585087]; GRM4 (IntAct) [PMID 31585087]; GSN (IntAct) [PMID 28877994]; GSPT1 (BioGRID) [PMID 35271311]; GTF2I (IntAct) [PMID 28877994]; GTPBP4 (BioGRID) [PMID 33961781]; GULP1 (IntAct) [PMID 28877994]; GZF1 (BioGRID) [PMID 26186194, 33961781]; H1-1 (IntAct/BioGRID) [PMID 26186194, 28514442, 33961781]; H1-2 (IntAct) [PMID 28877994]; H1-5 (IntAct) [PMID 28877994]; H2AC1 (BioGRID) [PMID 22939629]; H2AC11 (BioGRID) [PMID 33961781]; H2AC13 (BioGRID) [PMID 33961781]; H2AC15 (BioGRID) [PMID 33961781]; H2AC16 (BioGRID) [PMID 33961781]; H2AC17 (BioGRID) [PMID 33961781]; H2BC10 (IntAct) [PMID 15047060]; H2BC4 (IntAct) [PMID 15047060]; H2BC6 (IntAct) [PMID 15047060]; H2BC7 (IntAct) [PMID 15047060]; H2BC8 (IntAct) [PMID 15047060]; HADHA (IntAct) [PMID 28877994].
RPSA interacts with HADHB (IntAct) [PMID 28877994]; HBG2 (IntAct/BioGRID) [PMID 21988832]; HCFC1 (IntAct) [PMID 28877994]; HDAC4 (BioGRID) [PMID 27684187]; HDAC5 (BioGRID) [PMID 21081666]; HDAC6 (BioGRID) [PMID 26643866, 35676659]; HDLBP (IntAct) [PMID 28877994]; HELZ (IntAct) [PMID 28877994]; HEXIM1 (IntAct/BioGRID) [PMID 24981860, 29845934]; HIP1 (IntAct) [PMID 28877994]; HLA-A (IntAct) [PMID 28877994]; HMGB1 (IntAct/BioGRID) [PMID 29721183]; HMGB2 (BioGRID) [PMID 35271311]; HNRNPA0 (IntAct/BioGRID) [PMID 22939629, 28877994]; HNRNPA1 (IntAct/BioGRID) [PMID 15047060, 22939629, 28877994]; HNRNPA2B1 (IntAct) [PMID 15047060, 28877994]; HNRNPA3 (IntAct) [PMID 28877994]; HNRNPAB (IntAct) [PMID 28877994]; HNRNPC (IntAct) [PMID 28877994]; HNRNPD (IntAct/BioGRID) [PMID 15047060, 15231747, 28877994]; HNRNPDL (IntAct) [PMID 28877994]; HNRNPF (IntAct) [PMID 28877994]; HNRNPH1 (IntAct) [PMID 15047060]; HNRNPH3 (IntAct) [PMID 28877994]; HNRNPK (IntAct) [PMID 28877994].
RPSA interacts with HNRNPL (IntAct) [PMID 28877994]; HNRNPM (IntAct/BioGRID) [PMID 22939629, 28877994]; HNRNPU (BioGRID) [PMID 26496610]; HSD17B4 (IntAct) [PMID 28877994]; HSDL2 (IntAct) [PMID 28877994]; HSF1 (BioGRID) [PMID 36339263]; HSP90AA1 (IntAct/BioGRID) [PMID 15047060, 16263121, 28877994]; HSP90AB1 (IntAct/BioGRID/HPRD) [PMID 15047060, 16263121, 28877994]; HSP90B1 (IntAct) [PMID 28877994]; HSPA1A (IntAct/HPRD) [PMID 16263121, 28877994]; HSPA1B (IntAct/HPRD) [PMID 16263121, 28877994]; HSPA4 (BioGRID) [PMID 22939629]; HSPA5 (IntAct/BioGRID/HPRD) [PMID 16212417, 22939629, 28877994, 36042349]; HSPA8 (IntAct/BioGRID) [PMID 15047060, 28877994, 32687490]; HSPA9 (IntAct) [PMID 28877994]; HSPB1 (IntAct/BioGRID) [PMID 25277244, 32814053]; HSPBP1 (IntAct) [PMID 28877994]; HSPD1 (IntAct) [PMID 15047060, 28877994]; HSPH1 (IntAct/HPRD) [PMID 16263121, 28877994]; HTRA4 (BioGRID) [PMID 33961781]; HYCC1 (IntAct) [PMID 28877994]; IARS1 (IntAct) [PMID 28877994]; IARS2 (HPRD) [PMID 16263121]; IDH1 (IntAct) [PMID 28877994]; IFI16 (BioGRID) [PMID 31665637].
RPSA interacts with IGF2BP1 (IntAct) [PMID 28877994]; IGF2BP2 (IntAct) [PMID 28877994]; IGF2BP3 (IntAct/BioGRID) [PMID 28877994, 35031058]; IL7R (BioGRID) [PMID 23151878]; ILF2 (IntAct) [PMID 28877994]; ILF3 (BioGRID) [PMID 35271311]; ILRUN (BioGRID) [PMID 21988832]; IMP3 (BioGRID) [PMID 26186194, 33961781]; INPP5A (IntAct) [PMID 28877994]; INS (BioGRID) [PMID 32457219]; IQGAP1 (IntAct) [PMID 28877994]; ITFG1 (BioGRID) [PMID 25437307]; ITGA4 (BioGRID) [PMID 22623428]; ITGA6 (HPRD) [PMID 8999943, 10477615, 11054877, 18219670, 20078909]; ITM2B (IntAct) [PMID 28877994]; JUN (IntAct) [PMID 25609649]; JUP (IntAct) [PMID 28877994]; KARS1 (IntAct/DIP/BioGRID) [PMID 22751010, 24212136, 24983501]; KCNIP3 (IntAct) [PMID 32814053]; KCTD3 (IntAct) [PMID 28877994]; KHDRBS1 (IntAct) [PMID 28877994]; KHSRP (IntAct) [PMID 28877994]; KIF14 (BioGRID) [PMID 31586073]; KIF1B (IntAct) [PMID 32814053]; KIF20A (BioGRID) [PMID 31586073].
RPSA interacts with KIF5B (IntAct) [PMID 28877994]; KIN (IntAct) [PMID 28877994]; KPNA1 (IntAct) [PMID 28877994]; KPNA3 (IntAct) [PMID 28877994]; KPNB1 (IntAct) [PMID 15047060, 28877994]; KRI1 (BioGRID) [PMID 26186194, 33961781]; KRR1 (IntAct/BioGRID) [PMID 26186194, 28514442, 33961781]; KRT1 (HPRD) [PMID 16212417]; KRT17 (BioGRID) [PMID 29859926]; KRT9 (HPRD) [PMID 16212417]; L1TD1 (IntAct) [PMID 25702638]; LACTB (IntAct) [PMID 28877994]; LAD1 (IntAct) [PMID 28877994]; LAGE3 (BioGRID) [PMID 26344197]; LAMA2 (HPRD) [PMID 11054877]; LARP1 (IntAct/BioGRID) [PMID 28877994, 33961781]; LARP1B (BioGRID) [PMID 33961781]; LARP4 (BioGRID) [PMID 35831314]; LARP7 (BioGRID) [PMID 26186194, 29845934, 33961781]; LASP1 (IntAct) [PMID 28877994]; LCK (IntAct) [PMID 15047060]; LDHA (IntAct/HPRD) [PMID 16263121, 28877994]; LDHB (IntAct) [PMID 28877994]; LGALS8 (IntAct) [PMID 28877994]; LGALS9 (BioGRID) [PMID 31995728].
RPSA interacts with LIMA1 (IntAct/BioGRID) [PMID 26496610, 28877994]; LIMCH1 (IntAct) [PMID 28877994]; LIN28A (BioGRID) [PMID 33961781]; LINC01554 (BioGRID) [PMID 30809309]; LMNA (IntAct) [PMID 28877994]; LMNB1 (IntAct) [PMID 28877994]; LMO7 (IntAct) [PMID 28877994]; LOXL2 (BioGRID) [PMID 31409639]; LRPAP1 (IntAct/BioGRID) [PMID 24981860, 28877994]; LRPPRC (IntAct) [PMID 15047060, 28877994]; LRRC31 (BioGRID) [PMID 33005030]; LRRC59 (IntAct/BioGRID) [PMID 28877994, 32788342]; LRRK2 (IntAct/BioGRID) [PMID 24947832, 31046837]; LSM11 (IntAct) [PMID 28877994]; LSM14A (IntAct) [PMID 28877994]; LTV1 (BioGRID) [PMID 26186194, 33961781]; LUZP1 (IntAct) [PMID 28877994]; LUZP4 (BioGRID) [PMID 25662211]; MAFB (BioGRID) [PMID 31822558]; MAK16 (BioGRID) [PMID 33961781]; MALSU1 (IntAct) [PMID 28877994]; MAP2K3 (IntAct/BioGRID) [PMID 31980649]; MAP4 (IntAct) [PMID 28877994]; MAP4K3 (BioGRID) [PMID 32640226]; MAP7D2 (IntAct) [PMID 28877994].
RPSA interacts with MAPK1 (IntAct) [PMID 28877994]; MAPK14 (IntAct) [PMID 28877994]; MAPT (IntAct) [PMID 35063084]; MARCKS (IntAct) [PMID 28877994]; MARCKSL1 (IntAct) [PMID 28877994]; MATR3 (IntAct) [PMID 28877994]; MAU2 (BioGRID) [PMID 31010829]; MBTD1 (IntAct) [PMID 27153538]; MCM2 (BioGRID) [PMID 25963833]; MCM3 (IntAct) [PMID 28877994]; MCM5 (IntAct/HPRD) [PMID 16212417, 28877994]; MCTS1 (BioGRID) [PMID 35831314]; MDH1 (IntAct/HPRD) [PMID 16263121, 28877994]; MDH2 (IntAct) [PMID 28877994]; MED4 (IntAct) [PMID 28877994]; MEN1 (BioGRID) [PMID 35850772]; MEPCE (BioGRID) [PMID 29845934]; METAP2 (BioGRID) [PMID 35271311]; METTL14 (IntAct/BioGRID) [PMID 29507755]; METTL17 (BioGRID) [PMID 33961781]; MFGE8 (IntAct) [PMID 28877994]; MICALL1 (IntAct) [PMID 28877994]; MISP (IntAct) [PMID 28877994]; MKI67 (IntAct/BioGRID) [PMID 26949251]; MME (IntAct) [PMID 15047060].
RPSA interacts with MOCOS (IntAct) [PMID 28877994]; MOV10 (IntAct) [PMID 28877994]; MPHOSPH10 (BioGRID) [PMID 33961781]; MPRIP (IntAct) [PMID 28877994]; MSI2 (IntAct) [PMID 28877994]; MTHFD1 (HPRD) [PMID 16263121]; MTUS1 (IntAct) [PMID 28877994]; MTUS2 (IntAct) [PMID 28877994]; MVP (IntAct) [PMID 28877994]; MYC (BioGRID) [PMID 29467282, 36424410]; MYG1 (HPRD) [PMID 16263121]; MYH9 (IntAct/HPRD) [PMID 16263121, 28877994]; MYL12A (IntAct) [PMID 15047060]; MYL12B (IntAct) [PMID 28877994]; MYL6 (IntAct) [PMID 15047060, 28877994]; MYO18A (IntAct) [PMID 28877994]; MYO1B (IntAct) [PMID 28877994]; MYO1D (IntAct) [PMID 28877994]; MYO6 (IntAct) [PMID 28877994]; MYOF (IntAct) [PMID 28877994]; NAA40 (BioGRID) [PMID 33916271]; NACA (IntAct) [PMID 28877994]; NAGK (IntAct) [PMID 28877994]; NANS (HPRD) [PMID 16263121]; NAP1L1 (IntAct) [PMID 28877994].
RPSA interacts with NAPA (IntAct) [PMID 28877994]; NAPG (IntAct) [PMID 28877994]; NAT10 (BioGRID) [PMID 33961781]; NBR1 (BioGRID) [PMID 33545068]; NCAPH (BioGRID) [PMID 35271311]; NCBP1 (IntAct) [PMID 28877994, 32960270]; NCBP3 (IntAct) [PMID 32960270]; NCL (IntAct) [PMID 15047060, 28877994]; NDE1 (IntAct) [PMID 28877994]; NDN (BioGRID) [PMID 32529326]; NDUFS2 (IntAct) [PMID 28877994]; NECAP1 (IntAct) [PMID 28877994]; NEDD4 (BioGRID) [PMID 22751010]; NEK4 (IntAct/BioGRID) [PMID 25798074]; NENF (BioGRID) [PMID 22939629]; NGB (BioGRID) [PMID 31405213]; NGDN (BioGRID) [PMID 33961781]; NHERF2 (IntAct) [PMID 28877994]; NIFK (BioGRID) [PMID 33961781]; NKRF (BioGRID) [PMID 33961781]; NKX3-1 (BioGRID) [PMID 18816836]; NLRP7 (BioGRID) [PMID 33838681]; NOL10 (BioGRID) [PMID 33961781]; NOL12 (BioGRID) [PMID 33961781]; NOM1 (IntAct) [PMID 21576267].
RPSA interacts with NOP10 (BioGRID) [PMID 33961781]; NOP16 (BioGRID) [PMID 33961781]; NOP53 (BioGRID) [PMID 33961781]; NPM1 (IntAct/BioGRID) [PMID 15047060, 26496610, 28877994]; NR2C2 (BioGRID) [PMID 30463901]; NSF (IntAct) [PMID 28877994]; NSRP1 (BioGRID) [PMID 24981860]; NTRK1 (BioGRID) [PMID 25921289]; NUDC (IntAct) [PMID 28877994]; NUDT21 (BioGRID) [PMID 24981860]; NUFIP2 (IntAct/BioGRID) [PMID 24981860, 28877994]; NUMA1 (HPRD) [PMID 16263121]; NUMB (IntAct) [PMID 28877994]; NUPR1 (BioGRID) [PMID 32780723]; NWD1 (IntAct) [PMID 28877994]; OAS1 (IntAct) [PMID 28877994]; OASL (BioGRID) [PMID 33961781]; OAT (IntAct) [PMID 28877994]; OBSL1 (BioGRID) [PMID 24711643]; OCLN (IntAct) [PMID 28877994]; OCRL (IntAct) [PMID 28877994]; OGT (IntAct/BioGRID) [PMID 28877994, 32994395]; OLA1 (IntAct) [PMID 28877994]; OSBPL8 (IntAct) [PMID 28877994]; P4HB (IntAct) [PMID 28877994].
RPSA interacts with PA2G4 (IntAct) [PMID 28877994]; PABPC1 (IntAct/BioGRID) [PMID 22939629, 28877994]; PACSIN2 (IntAct) [PMID 28877994]; PAFAH1B1 (BioGRID) [PMID 37689310]; PAICS (IntAct) [PMID 28877994]; PAK1IP1 (BioGRID) [PMID 33961781]; PALM (IntAct) [PMID 28877994]; PALM2AKAP2 (IntAct) [PMID 28877994]; PALM3 (IntAct) [PMID 28877994]; PALS1 (IntAct) [PMID 28877994]; PARP1 (BioGRID) [PMID 35013556]; PATL1 (IntAct) [PMID 28877994]; PAWR (IntAct) [PMID 28877994]; PBXIP1 (IntAct) [PMID 28877994]; PCBP1 (IntAct) [PMID 28877994]; PCBP2 (IntAct) [PMID 28877994]; PCNA (IntAct/BioGRID) [PMID 20849852, 28877994]; PCYT1A (IntAct) [PMID 28877994]; PDE4B (BioGRID) [PMID 34039624]; PDHA1 (IntAct) [PMID 28877994]; PDHB (BioGRID) [PMID 22939629]; PDIA6 (BioGRID) [PMID 24981860]; PDLIM1 (IntAct) [PMID 28877994]; PDLIM2 (IntAct) [PMID 28877994]; PDZD8 (BioGRID) [PMID 35271311].